Set: ETS1
Organism: Homo sapiens
Source: Harmonizome dataset ENCODE Transcription Factor Targets (part 2 of 4)
Set type: transcription factor
Association: target gene-transcription factor associations by binding of transcription factor near transcription start site of gene
Measurement: transcription factor DNA-binding by ChIP-seq
v-ets avian erythroblastosis virus E26 oncogene homolog 1. This gene encodes a member of the ETS family of transcription factors, which are defined by the presence of a conserved ETS DNA-binding domain that recognizes the core consensus DNA sequence GGAA/T in target genes. These proteins function either as transcriptional activators or repressors of numerous genes, and are involved in stem cell development, cell senescence and death, and tumorigenesis. Alternatively spliced transcript variants encoding different isoforms have been described for this gene.[provided by RefSeq, Jul 2011] (NCBI Entrez Gene Database, 2113)
Link: http://www.ncbi.nlm.nih.gov/gene/2113

Genes, continued:
DYNC1LI2, DYNC2LI1, DYNLL1, DYNLL2, DYNLRB1, DYNLRB2, DYNLT1, DYNLT2, DYNLT2B, DYNLT4, DYRK1A, DYRK1B, DYRK2, DYRK3, DYSF, DZANK1, DZIP3, E2F1, E2F2, E2F3, E2F4, E2F5, E2F6, E2F7, E2F8,
E4F1, EAF1, EAPP, EARS2, EBAG9, EBF1, EBF4, EBI3, EBNA1BP2, EBPL, ECD, ECE1, ECE2, ECH1, ECHDC1, ECHDC2, ECHDC3, ECHS1, ECI1, ECI2, ECPAS, ECSIT, ECT2, EDARADD, EDC3,
EDC4, EDEM1, EDEM2, EDEM3, EDF1, EDN1, EDRF1, EEA1, EED, EEF1A1, EEF1A2, EEF1AKMT2, EEF1AKMT3, EEF1B2, EEF1D, EEF1E1, EEF1E1-BLOC1S5, EEF1G, EEF2, EEF2K, EEF2KMT, EEFSEC, EEIG1, EEIG2, EFCAB11,
EFCAB13, EFCAB14, EFCAB6, EFCAB7, EFEMP2, EFHC1, EFHD2, EFL1, EFNA1, EFNA2, EFNA4, EFNA5, EFNB1, EFR3A, EFR3B, EFS, EFTUD2, EGFL7, EGLN2, EGLN3, EGR1, EGR2, EGR3, EHBP1, EHBP1L1,
EHD1, EHD2, EHD3, EHD4, EHF, EHMT1, EHMT2, EI24, EID1, EID2, EID2B, EID3, EIF1, EIF1AD, EIF1B, EIF2A, EIF2AK1, EIF2AK2, EIF2AK3, EIF2AK4, EIF2B1, EIF2B2, EIF2B3, EIF2B4, EIF2B5,
EIF2D, EIF2S1, EIF2S2, EIF2S3, EIF3A, EIF3B, EIF3D, EIF3E, EIF3F, EIF3G, EIF3H, EIF3I, EIF3J, EIF3K, EIF3L, EIF3M, EIF4A1, EIF4A2, EIF4A3, EIF4B, EIF4E, EIF4E2, EIF4E3, EIF4EBP1, EIF4EBP2,
EIF4ENIF1, EIF4G1, EIF4G2, EIF4G3, EIF4H, EIF5, EIF5A, EIF5A2, EIF5B, EIF6, EIPR1, ELAC1, ELAC2, ELAPOR1, ELAPOR2, ELAVL1, ELAVL3, ELF3, ELF4, ELK1, ELK3, ELK4, ELL, ELL2, ELL3,
ELMO1, ELMO3, ELMOD2, ELMOD3, ELOA, ELOB, ELOC, ELOF1, ELOVL1, ELOVL2, ELOVL5, ELOVL6, ELOVL7, ELP1, ELP2, ELP3, ELP5, ELP6, EMC1, EMC10, EMC2, EMC3, EMC4, EMC6, EMC7,
EMC8, EMC9, EMD, EME1, EME2, EMG1, EMID1, EML2, EML3, EML4, EML6, EMP1, EMP3, EMSY, EMX1, ENAH, ENC1, ENDOD1, ENDOG, ENDOU, ENDOV, ENGASE, ENKD1, ENKUR, ENO1,
ENO1-AS1, ENO2, ENO3, ENOPH1, ENOSF1, ENOX2, ENPP5, ENSA, ENTPD1, ENTPD3-AS1, ENTPD4, ENTPD5, ENTPD6, ENTPD7, ENTPD8, ENTR1, ENTREP3, ENY2, EOGT, EOLA1, EOLA2, EP300, EP400, EP400P1, EPAS1,
EPB41, EPB41L2, EPB41L4A-AS1, EPB41L4B, EPB41L5, EPB42, EPC1, EPC2, EPCAM, EPCIP-AS1, EPDR1, EPG5, EPHA10, EPHA2, EPHA4, EPHB4, EPHB6, EPHX1, EPHX2, EPM2A, EPM2AIP1, EPN1, EPOP, EPOR, EPRS1,
EPS15, EPS15L1, EPS8, EPS8L2, EPSTI1, ERAL1, ERAP1, ERBB2, ERBB3, ERBIN, ERC1, ERCC1, ERCC3, ERCC4, ERCC5, ERCC6, ERCC6L, ERCC6L2, ERCC6L2-AS1, ERCC8, EREG, ERF, ERG28, ERGIC1, ERGIC2,
ERGIC3, ERH, ERI1, ERI2, ERI3, ERICH1, ERICH6, ERLEC1, ERLIN1, ERLIN2, ERLN, ERMAP, ERMARD, ERMP1, ERN1, ERO1A, ERO1B, ERP29, ERP44, ERRFI1, ERV3-1, ERVK13-1, ESAM, ESCO1, ESCO2,
ESF1, ESM1, ESPL1, ESPN, ESR2, ESRP2, ESRRA, ESS2, ESYT1, ESYT2, ETAA1, ETF1, ETFA, ETFB, ETFDH, ETFRF1, ETHE1, ETNK1, ETNK2, ETNPPL, ETS1, ETS2, ETV1, ETV2, ETV3,
ETV4, ETV5, ETV6, EVA1B, EVI2A, EVI2B, EVI5, EVI5L, EWSR1, EXD1, EXD2, EXD3, EXO1, EXOC1, EXOC2, EXOC3, EXOC3-AS1, EXOC3L1, EXOC4, EXOC5, EXOC6B, EXOC7, EXOC8, EXOG, EXOSC1,
EXOSC10, EXOSC2, EXOSC3, EXOSC4, EXOSC5, EXOSC6, EXOSC7, EXOSC8, EXOSC9, EXPH5, EXT1, EXTL2, EXTL3, EYA3, EZH1, EZH2, EZR, F11R, F2, F2R, F2RL3, F3, F8A1, F9, FAABTP,
FAAP100, FAAP20, FAAP24, FABP1, FABP3, FABP5, FABP5P3, FADD, FADS1, FADS2, FADS3, FADS6, FAF1, FAF2, FAH, FAHD1, FAHD2A, FAIM, FAM107B, FAM110A, FAM111A, FAM114A1, FAM114A2, FAM117A, FAM117B,
FAM120A, FAM120AOS, FAM120B, FAM120C, FAM124B, FAM131A, FAM131C, FAM133B, FAM135A, FAM13B, FAM149B1, FAM156A, FAM161A, FAM161B, FAM162A, FAM167A, FAM167B, FAM168A, FAM168B, FAM169A, FAM170B, FAM171A2, FAM174A, FAM174C, FAM177A1,
FAM185A, FAM193B, FAM199X, FAM201A, FAM204A, FAM20B, FAM216A, FAM218A, FAM219A, FAM219B, FAM220A, FAM222A, FAM222B, FAM227B, FAM229B, FAM234A, FAM234B, FAM241A, FAM241B, FAM24A, FAM24B, FAM24B-CUZD1, FAM25C, FAM32A, FAM3A,
FAM3C, FAM43A, FAM47E, FAM50A, FAM50B, FAM53A, FAM53B, FAM53C, FAM76A, FAM76B, FAM78A, FAM78B, FAM86C1P, FAM86C2P, FAM86EP, FAM86HP, FAM89A, FAM89B, FAM8A1, FAM91A1, FAN1, FANCA, FANCC, FANCD2, FANCE,
FANCF, FANCG, FANCI, FANCL, FANCM, FANK1, FAR1, FARP1, FARS2, FARSA, FARSB, FAS, FASN, FASTK, FASTKD1, FASTKD2, FASTKD3, FASTKD4, FASTKD5, FAT1, FAU, FBF1, FBH1, FBL, FBLIM1,
FBRSL1, FBXL12, FBXL13, FBXL14, FBXL15, FBXL17, FBXL18, FBXL19, FBXL19-AS1, FBXL2, FBXL20, FBXL3, FBXL4, FBXL6, FBXL8, FBXL9P, FBXO11, FBXO15, FBXO16, FBXO17, FBXO2, FBXO21, FBXO22, FBXO24, FBXO25,
FBXO27, FBXO28, FBXO3, FBXO30, FBXO31, FBXO32, FBXO33, FBXO34, FBXO36, FBXO38, FBXO4, FBXO42, FBXO44, FBXO45, FBXO46, FBXO47, FBXO48, FBXO5, FBXO6, FBXO7, FBXO8, FBXO9, FBXW11, FBXW2, FBXW4,
FBXW4P1, FBXW5, FBXW7, FBXW8, FBXW9, FCER1A, FCER2, FCF1, FCHO2, FCHSD1, FCHSD2, FCMR, FCRL1, FCRLA, FCRLB, FCSK, FDFT1, FDPS, FDX1, FDX2, FDXACB1, FDXR, FEM1A, FEM1B, FEM1C,
FEN1, FER, FERMT1, FERMT2, FERMT3, FERRY3, FETUB, FEZ2, FFAR1, FGA, FGD2, FGD3, FGD6, FGF11, FGF14-IT1, FGF2, FGF21, FGF22, FGF5, FGF9, FGFBP3, FGFR1, FGFR1OP2, FGFR3, FGFR4,
FGFRL1, FGL1, FGL2, FH, FHIP1B, FHIP2A, FHIP2B, FHIT, FHL3, FHOD1, FIBCD1, FIBP, FICD, FIG4, FIGN, FIGNL1, FIMP1, FIRRM, FIS1, FITM2, FIZ1, FKBP10, FKBP14, FKBP15, FKBP1A,
FKBP1A-SDCBP2, FKBP2, FKBP3, FKBP4, FKBP5, FKBP7, FKBP8, FKBP9, FKBPL, FKRP, FKTN, FLAD1, FLCN, FLI1, FLII, FLJ13224, FLJ21408, FLJ22184, FLJ30679, FLJ33534, FLJ37035, FLJ42351, FLJ44511, FLNA, FLNC,
FLOT1, FLOT2, FLT3, FLT3LG, FLT4, FLVCR1, FLVCR1-DT, FLYWCH1, FLYWCH2, FMC1, FMN2, FMNL1, FMNL2, FMR1, FN3K, FN3KRP, FNBP1, FNBP4, FNDC3A, FNDC3B, FNDC5, FNDC8, FNIP1, FNIP2, FNTA,
FNTB, FOS, FOSB, FOSL1, FOSL2, FOXA2, FOXA3, FOXD2, FOXD3, FOXH1, FOXJ1, FOXJ2, FOXJ3, FOXK1, FOXK2, FOXL2, FOXL2NB, FOXM1, FOXN2, FOXN3, FOXO3, FOXO4, FOXP4, FOXRED1, FOXS1,
FPGS, FRA10AC1, FRAT2, FRG1, FRG1BP, FRMD6, FRMD8, FRRS1, FRS2, FRS3, FSAF1, FSCB, FSCN1, FSD1, FSD1L, FSIP1, FSTL3, FSTL4, FTH1, FTL, FTO, FTSJ1, FTSJ3, FTX, FUBP1,
FUBP3, FUCA2, FUNDC1, FUNDC2, FURIN, FUS, FUT1, FUT2BP, FUT4, FUT8, FUZ, FXN, FXR1, FXR2, FXYD5, FXYD7, FYCO1, FYRD1, FYTTD1, FZD1, FZD2, FZD4, FZD5, FZD6, FZD7,
FZD8, FZD9, FZR1, G2E3, G3BP1, G3BP2, G6PC3, G6PD, GAA, GAB1, GAB2, GAB3, GABARAP, GABARAPL1, GABARAPL2, GABPA, GABPB1, GABPB1-IT1, GABPB2, GAD1, GADD45A, GADD45B, GADD45G, GADD45GIP1, GAK,
GAL, GAL3ST2, GALC, GALE, GALK1, GALK2, GALM, GALNS, GALNT10, GALNT11, GALNT12, GALNT2, GALNT4, GALNT6, GALNT7, GAMT, GAN, GANAB, GANC, GAPDH, GAPT, GAPVD1, GAR1, GAREM1, GAREM2,
GARIN4, GARIN5A, GARRE1, GARS1, GART, GAS2, GAS2L1, GAS2L3, GAS5, GAS6, GATA1, GATAD1, GATAD2A, GATAD2B, GATB, GATC, GATD1, GATD3, GBA1, GBA1LP, GBA2, GBF1, GBGT1, GBP2, GBP3,
GBP4, GBP5, GBP6, GBP7, GBX1, GCA, GCAT, GCC1, GCC2, GCDH, GCFC2, GCH1, GCHFR, GCLC, GCLM, GCN1, GCNT3, GCSH, GDAP1, GDAP2, GDE1, GDF15, GDF9, GDI1, GDI2,
GDPD1, GDPD5, GDPGP1, GEM, GEMIN2, GEMIN4, GEMIN5, GEMIN6, GEMIN7, GEMIN8, GEMIN8P4, GEN1, GET3, GET4, GFAP, GFER, GFI1, GFI1B, GFM1, GFM2, GFOD1, GFOD2, GFOD3P, GFPT1, GFRAL,
GFUS, GGA1, GGA2, GGA3, GGACT, GGCT, GGCX, GGH, GGN, GGNBP2, GGPS1, GGT7, GGTA1P, GHDC, GHITM, GID4, GID8, GIGYF2, GIMAP1, GIMAP4, GIMAP5, GIMAP7, GIN1, GINM1, GINS1,
GINS2, GINS3, GINS4, GIPC1, GIPC3, GIPR, GIT1, GIT2, GJA1, GJC2, GJD3, GK5, GKN2, GLA, GLB1, GLB1L, GLB1L2, GLCCI1, GLCE, GLE1, GLG1, GLI1, GLI4, GLIPR1, GLIPR2,
GLIS2, GLMN, GLMP, GLO1, GLOD4, GLRA1, GLRX, GLRX2, GLRX3, GLRX5, GLS, GLT8D1, GLTP, GLTPD2, GLUD1, GLUD2, GLUL, GLYCTK, GLYR1, GMCL1, GMDS, GMEB1, GMEB2, GMFB, GMFG,
GMNN, GMPPA, GMPPB, GMPR2, GMPS, GNA11, GNA13, GNA15, GNAI3, GNAL, GNAO1-AS1, GNAQ, GNAT2, GNAZ, GNB1, GNB1L, GNB2, GNB4, GNE, GNG11, GNG12, GNG2, GNG3, GNG5, GNG7,
GNGT2, GNL1, GNL2, GNL3, GNL3L, GNPAT, GNPDA1, GNPDA2, GNPNAT1, GNPTAB, GNPTG, GNRHR2, GNS, GOLGA1, GOLGA2, GOLGA3, GOLGA4, GOLGA5, GOLGA7, GOLGA7B, GOLGA8B, GOLGB1, GOLIM4, GOLM1, GOLM2,
GOLPH3, GOLT1A, GOLT1B, GON4L, GON7, GOPC, GORAB, GORASP1, GORASP2, GOSR1, GOSR2, GOT1, GOT2, GP1BB, GP6, GPAA1, GPALPP1, GPAM, GPAT4, GPATCH1, GPATCH11, GPATCH2, GPATCH2L, GPATCH3, GPATCH4,
GPATCH8, GPBP1, GPBP1L1, GPCPD1, GPD1L, GPD2, GPHN, GPHRA, GPI, GPKOW, GPM6A, GPN1, GPN2, GPN3, GPR107, GPR108, GPR132, GPR137, GPR137C, GPR146, GPR153, GPR157, GPR160, GPR161, GPR171,
GPR174, GPR18, GPR180, GPR19, GPR3, GPR34, GPR35, GPR39, GPR55, GPR61, GPR65, GPR82, GPRASP1, GPRASP3, GPRC5A, GPRC5C, GPRIN1, GPRIN2, GPS1, GPS2, GPSM1, GPSM2, GPSM3, GPT, GPT2,
GPX1, GPX3, GPX4, GRAMD1A, GRAMD1B, GRAMD1C, GRAMD2A, GRAP, GRAP2, GRB10, GRB2, GRHL1, GRHPR, GRIN1, GRINA, GRIPAP1, GRK2, GRK4, GRK5, GRK6, GRM2, GRM4, GRM6, GRN, GRPEL1,
GRPEL2, GRSF1, GRTP1, GRWD1, GRXCR1, GSAP, GSDMD, GSE1, GSK3A, GSK3B, GSKIP, GSN, GSPT1, GSPT2, GSR, GSS, GSTA4, GSTCD, GSTK1, GSTM1, GSTM4, GSTO1, GSTO2, GSTP1, GSTT2,
GSTZ1, GSX1, GTF2A1, GTF2A2, GTF2B, GTF2E1, GTF2E2, GTF2F1, GTF2F2, GTF2H1, GTF2H2, GTF2H2C, GTF2H2C_2, GTF2H3, GTF2I, GTF2IRD2, GTF3A, GTF3C1, GTF3C2, GTF3C3, GTF3C4, GTF3C5, GTF3C6, GTPBP1, GTPBP10,
GTPBP2, GTPBP3, GTPBP4, GTPBP6, GTPBP8, GTSE1, GTSE1-DT, GTSF1, GUCD1, GUCY1A1, GUF1, GUK1, GULP1, GUSB, GUSBP1, GUSBP11, GUSBP2, GUSBP4, GXYLT1, GYG1, GYPA, GYPB, GYPC, GYS1, GZF1,
GZMA, H1-0, H1-1, H1-10, H1-10-AS1, H1-2, H1-3, H1-4, H1-5, H1-8, H2AC11, H2AC12, H2AC13, H2AC14, H2AC15, H2AC16, H2AC17, H2AC20, H2AC21, H2AC25, H2AC4, H2AC6, H2AC7, H2AC8, H2AJ,
H2AX, H2AZ1, H2AZ2, H2BC10, H2BC11, H2BC12, H2BC13, H2BC14, H2BC15, H2BC17, H2BC18, H2BC21, H2BC26, H2BC3, H2BC4, H2BC5, H2BC7, H2BC8, H2BC9, H3-3A, H3-3B, H3C1, H3C10, H3C11, H3C12,
H3C13, H3C2, H3C3, H3C4, H3C7, H3C8, H3P6, H4C1, H4C11, H4C12, H4C13, H4C14, H4C16, H4C2, H4C3, H4C4, H4C5, H4C6, H4C8, H4C9, H6PD, HAAO, HABP4, HACD1, HACD2,
HACD3, HACD4, HACE1, HACL1, HADH, HADHA, HADHB, HAGH, HAGHL, HAP1, HAPSTR1, HARBI1, HARS1, HARS2, HASPIN, HAT1, HAUS1, HAUS2, HAUS3, HAUS4, HAUS5, HAUS6, HAUS7, HAUS8, HAVCR1,
HAVCR2, HAX1, HBA1, HBEGF, HBG2, HBP1, HBQ1, HBS1L, HCCS, HCFC1, HCFC1R1, HCFC2, HCG11, HCG18, HCG25, HCLS1, HCN2, HCN3, HCRT, HCST, HDAC1, HDAC10, HDAC11, HDAC2, HDAC3,
HDAC4, HDAC5, HDAC6, HDAC7, HDAC8, HDAC9, HDDC2, HDDC3, HDGF, HDGFL2, HDGFL3, HDHD2, HDHD3, HDHD5-AS1, HDIP1, HDLBP, HEATR1, HEATR3, HEATR5A, HEATR5B, HEATR6, HEBP1, HEBP2, HECA, HECTD1,
HECTD2, HECTD3, HECTD4, HEG1, HELB, HELLS, HELQ, HELZ, HELZ2, HEMGN, HEMK1, HEMK2, HERC1, HERC3, HERC4, HERC6, HERPUD1, HERPUD2, HES1, HES3, HES4, HES5, HES6, HES7, HEXA,
HEXA-AS1, HEXB, HEXD, HEXIM1, HEXIM2, HEYL, HFE, HFM1, HGS, HGSNAT, HHAT, HHATL, HHEX, HIBADH, HIBCH, HIC2, HIF1A, HIF1AN, HIF3A, HIGD1A, HIGD2A, HIGD2B, HIKESHI, HILPDA, HINFP,
HINT1, HINT2, HINT3, HIP1, HIP1R, HIPK1, HIPK2, HIPK3, HIRA, HIRIP3, HIVEP1, HIVEP2, HIVEP3, HJURP, HK2, HK3, HLA-A, HLA-DMA, HLA-DMB, HLA-DOA, HLA-DOB, HLA-DQA1, HLA-DQB1, HLA-DRA, HLA-DRB5,
HLA-E, HLA-G, HLCS, HLTF, HM13, HMBOX1, HMBS, HMCES, HMCN1, HMG20A, HMG20B, HMGA1, HMGA2, HMGB1, HMGB2, HMGCL, HMGCR, HMGCS1, HMGN1, HMGN2, HMGN3, HMGN4, HMGN5, HMGXB3, HMGXB4,
HMMR, HMOX1, HMOX2, HMX3, HNF1B, HNRNPA0, HNRNPA1, HNRNPA1L2, HNRNPA1P10, HNRNPA2B1, HNRNPA3, HNRNPAB, HNRNPC, HNRNPD, HNRNPDL, HNRNPF, HNRNPH1, HNRNPH2, HNRNPH3, HNRNPK, HNRNPL, HNRNPLL, HNRNPM, HNRNPR, HNRNPU,
HNRNPUL1, HNRNPUL2, HNRNPUL2-BSCL2, HOMER1, HOMER3, HOOK2, HOOK3, HOXA1, HOXA10, HOXA3, HOXB4, HOXB6, HOXB7, HOXB8, HOXB9, HOXC10, HOXC13, HOXC4, HOXC5, HOXC6, HOXC9, HOXD4, HOXD8, HP1BP3, HPCA,
HPCAL1, HPD, HPF1, HPGDS, HPN, HPRT1, HPS1, HPS3, HPS4, HPS5, HPS6, HRAS, HRC, HRH3, HROB, HS1BP3, HS2ST1, HS3ST3A1, HS3ST3B1, HS6ST1, HSBP1, HSCB, HSD11B1, HSD11B1L, HSD17B1,
HSD17B10, HSD17B11, HSD17B12, HSD17B14, HSD17B2, HSD17B4, HSD17B8, HSDL1, HSDL2, HSF1, HSF2, HSF2BP, HSF4, HSH2D, HSP90AA1, HSP90AB1, HSP90B1, HSPA12B, HSPA13, HSPA14, HSPA1L, HSPA2, HSPA4, HSPA4L, HSPA5,
HSPA6, HSPA8, HSPA9, HSPB1, HSPB3, HSPB6, HSPB7, HSPB9, HSPBAP1, HSPBP1, HSPD1, HSPE1, HSPE1-MOB4, HSPG2, HSPH1, HTATIP2, HTATSF1, HTR2A, HTR5A, HTRA2, HTT, HUS1, HUS1B, HUWE1, HVCN1,
HYAL1, HYAL2, HYAL3, HYCC1, HYCC2, HYI, HYKK, HYOU1, HYPK, IAH1, IARS1, IARS2, IBA57, IBTK, ICA1, ICA1L, ICAM1, ICAM2, ICAM4, ICAM5, ICE1, ICE2, ICMT, ID1, ID2,
ID3, IDE, IDH1, IDH2, IDH3A, IDH3B, IDH3G, IDI1, IDNK, IDO1, IDUA, IER2, IER3, IER3IP1, IER5, IER5L, IFI16, IFI27L1, IFI30, IFI35, IFIH1, IFIT1, IFIT3, IFIT5, IFITM1,
IFITM2, IFITM5, IFNAR1, IFNAR2, IFNGR1, IFNGR2, IFNLR1, IFRD1, IFRD2, IFT122, IFT140, IFT172, IFT20, IFT22, IFT25, IFT38, IFT46, IFT52, IFT54, IFT56, IFT57, IFT70A, IFT70B, IFT74, IFT80,
IFT81, IFT88, IFTAP, IGBP1, IGF1, IGF1R, IGF2BP1, IGF2BP2, IGF2BP3, IGF2R, IGFALS, IGFBP2, IGFBP4, IGFBP6, IGFLR1, IGHMBP2, IGSF3, IGSF8, IGSF9, IGSF9B, IK, IKBIP, IKBKB, IKBKE, IKBKG,
IKZF3, IKZF4, IKZF5, IL10, IL10RA, IL10RB, IL11, IL12B, IL12RB1, IL12RB2, IL13, IL13RA1, IL15, IL15RA, IL17A, IL17C, IL17D, IL17RA, IL18, IL18RAP, IL1B, IL1R1, IL1R2, IL21, IL21R,
IL23A, IL25, IL27, IL27RA, IL2RA, IL2RB, IL2RG, IL3, IL34, IL36A, IL3RA, IL4, IL40, IL4I1, IL4R, IL5RA, IL6, IL6R, IL6ST, IL9R, ILF2, ILF3, ILK, ILKAP, ILRUN,
IMMP2L, IMMT, IMP3, IMP4, IMPA1, IMPA2, IMPACT, IMPDH1, IMPDH2, INAFM1, INAVA, INCA1, INCENP, INF2, ING1, ING2, ING3, ING4, ING5, INHA, INHBE, INIP, INKA1, INKA2, INO80,
INO80B, INO80B-WBP1, INO80C, INO80D, INO80E, INPP1, INPP4A, INPP5A, INPP5B, INPP5D, INPP5E, INPP5F, INPP5K, INPPL1, INSIG1, INSIG2, INSL5, INSM2, INSR, INSRR, INTS1, INTS10, INTS11, INTS12, INTS13,
INTS15, INTS2, INTS3, INTS4, INTS5, INTS6, INTS6L, INTS7, INTS8, INTS9, INTU, INVS, IP6K1, IP6K3, IPMK, IPO11, IPO13, IPO4, IPO5, IPO7, IPO8, IPO9, IPPK, IQCB1, IQCC,
IQCE, IQCF5, IQCH, IQCK, IQCN, IQGAP1, IQGAP2, IQGAP3, IQSEC1, IQSEC3, IQUB, IRAG1-AS1, IRAG2, IRAK1, IRAK1BP1, IRAK2, IRAK4, IREB2, IRF1, IRF2, IRF2BP1, IRF2BP2, IRF2BPL, IRF3, IRF4,
IRF5, IRF6, IRF7, IRF9, IRGC, IRGM, IRGQ, IRS1, IRS2, IRX5, ISCA1, ISCU, ISG15, ISG20, ISG20L2, ISL2, ISLR2, ISOC1, ISOC2, IST1, ISY1, ISY1-RAB43, ISYNA1, ITCH, ITFG1,
ITFG2, ITGA2B, ITGA3, ITGA4, ITGA5, ITGA6, ITGAL, ITGAV, ITGB1, ITGB1BP1, ITGB2, ITGB3, ITGB3BP, ITGB5, ITGB7, ITIH1, ITIH3, ITM2A, ITM2B, ITM2C, ITPA, ITPK1, ITPKA, ITPKB, ITPKC,
ITPR1, ITPR2, ITPR3, ITPRID2, ITPRIP, ITPRIPL1, ITPRIPL2, ITSN1, ITSN2, IVNS1ABP, IWS1, IZUMO1, IZUMO4, JADE1, JADE2, JAG1, JAGN1, JAK1, JAK2, JAK3, JAKMIP1, JARID2, JDP2, JKAMP, JMJD1C,
JMJD4, JMJD6, JMJD7, JMJD7-PLA2G4B, JMJD8, JMY, JOSD1, JOSD2, JPT1, JPT2, JPX, JRK, JRKL, JTB, JUN, JUNB, JUND, JUP, KANK2, KANSL1L, KANSL2, KANSL3, KARS1, KAT2A, KAT2B,
KAT5, KAT6A, KAT6B, KAT7, KAT8, KATNA1, KATNAL1, KATNB1, KATNBL1, KATNIP, KAZALD1, KBTBD11, KBTBD2, KBTBD4, KBTBD6, KBTBD7, KBTBD8, KCMF1, KCNAB2, KCNAB3, KCNB1, KCNC1, KCNC3, KCNC4, KCNE1,
KCNH1, KCNH2, KCNH4, KCNH6, KCNJ1, KCNJ4, KCNK10, KCNK5, KCNK6, KCNMB3, KCNMB4, KCNN3, KCNN4, KCNQ1, KCNQ1OT1, KCNQ4, KCNQ5, KCNS2, KCTD10, KCTD11, KCTD12, KCTD13, KCTD15, KCTD16, KCTD17,
KCTD18, KCTD2, KCTD20, KCTD21, KCTD3, KCTD5, KCTD6, KCTD7, KCTD9, KDELR1, KDELR2, KDM1A, KDM1B, KDM2A, KDM2B, KDM3A, KDM3B, KDM4A, KDM4B, KDM4C, KDM4D, KDM5A, KDM5B, KDM5C, KDM6B,
KDM7A, KDM8, KDSR, KEAP1, KEL, KGD4, KHDC1, KHDC4, KHDRBS1, KHK, KHNYN, KHSRP, KIAA0040, KIAA0232, KIAA0319L, KIAA0513, KIAA0586, KIAA0753, KIAA0825, KIAA1143, KIAA1191, KIAA1328, KIAA1549, KIAA1586, KIAA1958,
KIAA2013, KICS2, KIDINS220, KIF11, KIF13A, KIF13B, KIF14, KIF15, KIF16B, KIF17, KIF18A, KIF18B, KIF1B, KIF1C, KIF20A, KIF20B, KIF21A, KIF21B, KIF22, KIF23, KIF24, KIF27, KIF2A, KIF2C, KIF3B,
KIF3C, KIF4A, KIF5B, KIF5C, KIF9, KIFBP, KIFC1, KIFC2, KIFC3, KIN, KIRREL2, KISS1R, KIT, KITLG, KLC1, KLC2, KLC3, KLC4, KLF1, KLF10, KLF11, KLF12, KLF13, KLF16, KLF2,
KLF3, KLF6, KLF7, KLF9, KLHDC1, KLHDC10, KLHDC2, KLHDC3, KLHDC4, KLHDC8B, KLHL10, KLHL11, KLHL12, KLHL14, KLHL15, KLHL17, KLHL18, KLHL2, KLHL20, KLHL21, KLHL22, KLHL23, KLHL24, KLHL26, KLHL27,
KLHL28, KLHL32, KLHL36, KLHL42, KLHL5, KLHL6, KLHL7, KLHL8, KLHL9, KLK4, KLLN, KLRA1P, KLRB1, KLRG2, KMT2A, KMT2B, KMT2C, KMT2D, KMT2E, KMT5A, KMT5B, KNL1, KNOP1, KNSTRN, KNTC1,
KPNA1, KPNA2, KPNA3, KPNA4, KPNA5, KPNA6, KPNB1, KPTN, KRABD3, KRAS, KRCC1, KREMEN1, KREMEN2, KRI1, KRIT1, KRR1, KRT10-AS1, KRT18, KRT222, KRT25, KRT7, KRT8, KRT80, KRTAP10-7, KRTAP3-2,
KRTCAP2, KSR1, KSR2, KTI12, KTN1, KTN1-AS1, KXD1, KYAT1, KYAT3, KYNU, L1CAM, L2HGDH, L3HYPDH, L3MBTL2, LACC1, LACTB, LACTB2, LAG3, LAGE3, LAIR1, LALBA, LAMA3, LAMA5, LAMB1, LAMB2,
LAMB3, LAMC1, LAMC3, LAMP1, LAMTOR1, LAMTOR2, LAMTOR3, LAMTOR4, LAMTOR5, LANCL1, LANCL2, LAP3, LAPTM4A, LAPTM4B, LAPTM5, LARGE2, LARP1, LARP1B, LARP4, LARP7, LARS1, LARS2, LAS1L, LASP1, LAT,
LAT2, LATS1, LATS2, LAX1, LBH, LBR, LBX1, LCA5, LCA5L, LCK, LCLAT1, LCMT1, LCMT2, LCN2, LCOR, LCORL, LCP1, LCP2, LCT, LDAF1, LDAH, LDB1, LDHA, LDHB, LDLR,
LDLRAD4, LDLRAP1, LEFTY1, LEKR1, LEMD2, LEMD3, LENG1, LENG8, LENG9, LEO1, LEPR, LEPROT, LEPROTL1, LETM1, LETM2, LETMD1, LGALS1, LGALS3BP, LGALS4, LGALS7, LGALS8, LGALS8-AS1, LGALS9, LGMN, LGR4,
LHB, LHFPL5, LHFPL7, LHPP, LHX1, LHX2, LIAS, LIAT1, LIG1, LIG3, LIG4, LILRB4, LIMD1, LIMD2, LIMK1, LIMS1, LIN28A, LIN37, LIN52, LIN54, LIN7B, LIN7C, LIN9, LINC00115, LINC00235,
LINC00240, LINC00265, LINC00273, LINC00324, LINC00339, LINC00467, LINC00471, LINC00473, LINC00474, LINC00482, LINC00520, LINC00526, LINC00652, LINC00862, LINC01011, LINC01194, LINC01465, LINC01547, LINC01621, LINC01816, LINC02860, LINC02875, LINC02897, LINC03042, LINGO1,
LINS1, LIPG, LIPT1, LIPT2, LITAF, LIX1L, LLGL1, LLGL2, LLPH, LMAN2, LMAN2L, LMBR1, LMBR1L, LMBRD1, LMBRD2, LMCD1, LMF1, LMF2, LMLN, LMNA, LMNB1, LMNB2, LMNTD2, LMO4, LMO7,
LMTK2, LMTK3, LNP1, LNPEP, LNPK, LNX2, LOC100128164, LOC100128398, LOC100129361, LOC100129518, LOC100129917, LOC100130093, LOC100130417, LOC100130451, LOC100130691, LOC100130950, LOC100130987, LOC100131496, LOC100131564, LOC100131655, LOC100131691, LOC100132352, LOC100132356, LOC100132891, LOC100133091,
LOC100133315, LOC100134368, LOC100134868, LOC100268168, LOC100270746, LOC100270804, LOC100272217, LOC100286922, LOC100287015, LOC100287036, LOC100287042, LOC100287944, LOC100288069, LOC100288181, LOC100288842, LOC100289230, LOC100289361, LOC100289495, LOC100289511, LOC100289561, LOC100294362, LOC100379224, LOC100499484, LOC100499489, LOC100505549,
LOC100505622, LOC100505666, LOC100505715, LOC100505767, LOC100506023, LOC100506083, LOC100506207, LOC100506368, LOC100506469, LOC100506713, LOC100506804, LOC100506844, LOC100507053, LOC100507194, LOC100507217, LOC100507250, LOC100507346, LOC100507373, LOC100507377, LOC100507462, LOC100507501, LOC100507557, LOC100507564, LOC100507634, LOC100630918,
LOC100630923, LOC113230, LOC143666, LOC145783, LOC148413, LOC150776, LOC151174, LOC153684, LOC155060, LOC256880, LOC257396, LOC283335, LOC283922, LOC284080, LOC284865, LOC286059, LOC286190, LOC286367, LOC344967, LOC374443, LOC389247, LOC389705, LOC391322, LOC399815, LOC400927,
LOC401052, LOC439994, LOC440028, LOC440600, LOC440700, LOC441242, LOC554206, LOC642236, LOC642361, LOC642852, LOC643201, LOC643339, LOC643387, LOC643770, LOC644656, LOC644961, LOC645513, LOC646626, LOC646762, LOC646862, LOC646903, LOC647323, LOC648691, LOC648987, LOC652276,
LOC728323, LOC728613, LOC728730, LOC728739, LOC728743, LOC728752, LOC729506, LOC729911, LOC730102, LOC81691, LOC93622, LOH12CR2, LONP1, LONP2, LONRF1, LONRF2, LONRF3, LOXL1, LOXL3, LOXL4, LPAR2, LPAR6, LPCAT1, LPCAT2, LPCAT3,
LPCAT4, LPGAT1, LPIN1, LPIN2, LPP, LPP-AS2, LPXN, LRBA, LRCH1, LRCH3, LRCH4, LRFN4, LRGUK, LRIF1, LRIG2, LRMDA, LRP1, LRP10, LRP11, LRP12, LRP5, LRP6, LRP8, LRPAP1, LRPPRC,
LRR1, LRRC1, LRRC10B, LRRC14, LRRC2, LRRC20, LRRC24, LRRC25, LRRC27, LRRC28, LRRC32, LRRC37A3, LRRC39, LRRC40, LRRC41, LRRC42, LRRC45, LRRC46, LRRC47, LRRC49, LRRC56, LRRC57, LRRC58, LRRC59, LRRC61,
LRRC73, LRRC75A, LRRC8A, LRRC8B, LRRC8C, LRRC8D, LRRC8E, LRRCC1, LRRFIP2, LRRK1, LRSAM1, LRTOMT, LRWD1, LSG1, LSM1, LSM10, LSM11, LSM12, LSM14A, LSM14B, LSM2, LSM3, LSM4, LSM5, LSM6,
LSM7, LSP1, LSR, LSS, LST1, LTA, LTA4H, LTAP1, LTB, LTBP1, LTBP2, LTBP3, LTBR, LTK, LTN1, LTO1, LTV1, LUC7L, LUC7L2, LUC7L3, LURAP1L, LUZP1, LUZP6, LXN, LY6E,
LY6E-DT, LY6G5B, LY6G6C, LY6G6F, LY6K, LY75, LY86, LY96, LYAR, LYL1, LYN, LYPD5, LYPD6B, LYPLA1, LYPLA2, LYPLAL1, LYRM1, LYRM2, LYRM4, LYRM7, LYRM9, LYSET, LYSMD1, LYSMD2, LYSMD3,
LYST, LZIC, LZTFL1, LZTR1, LZTS2, M6PR, MAB21L3, MACC1, MACF1, MACIR, MACO1, MACROD1, MACROH2A1, MAD1L1, MAD2L1, MAD2L1BP, MADCAM1, MADD, MAEA, MAF1, MAFA, MAFF, MAFG, MAFG-AS1, MAFK,
MAGEA12, MAGEB3, MAGED1, MAGED2, MAGEF1, MAGI2, MAGI2-AS3, MAGI3, MAGIX, MAGOH, MAGOHB, MAGT1, MAIP1, MAK, MAK16, MALAT1, MALL, MALSU1, MALT1, MAML1, MAML3, MAMSTR, MAN1A1, MAN1A2, MAN1B1,
MAN1C1, MAN2A1, MAN2A2, MAN2B1, MAN2B2, MAN2C1, MANBA, MANBAL, MANEAL, MANF, MAP10, MAP1A, MAP1B, MAP1LC3A, MAP1LC3B, MAP1LC3B2, MAP1LC3C, MAP1S, MAP2K1, MAP2K2, MAP2K3, MAP2K4, MAP2K5, MAP2K6, MAP2K7,
MAP3K1, MAP3K10, MAP3K11, MAP3K12, MAP3K13, MAP3K14, MAP3K3, MAP3K4, MAP3K5, MAP3K6, MAP3K7, MAP3K8, MAP4, MAP4K1, MAP4K2, MAP4K3, MAP7, MAP7D1, MAPDA, MAPK1, MAPK11, MAPK12, MAPK14, MAPK15, MAPK1IP1L,
MAPK3, MAPK6, MAPK7, MAPK8, MAPK8IP1, MAPK8IP2, MAPK8IP3, MAPK9, MAPKAP1, MAPKAPK2, MAPKAPK3, MAPKAPK5, MAPKAPK5-AS1, MAPKBP1, MAPRE1, MAPRE2, MAPRE3, MAPT, MARCHF10, MARCHF4, MARCHF5, MARCHF6, MARCHF7, MARCHF8, MARCKS
